# GDP-mannose biosynthetic process

Organism: Escherichia coli K-12
Source: Gene Ontology annotations
Aspect: biological process
Evidence codes: EXP inferred from experiment; IBA biological aspect of ancestor; IEA electronic annotation; IMP mutant phenotype

The chemical reactions and pathways resulting in the formation of GDP-mannose, a substance composed of mannose in glycosidic linkage with guanosine diphosphate.

Genes annotated directly (3):
- cpsG (phosphomannomutase): acts upstream of or within, EXP PMID:12514000 | involved in, IEA
- cpsB (mannose-1-phosphate guanylyltransferase): acts upstream of or within, EXP PMID:12514000 | involved in, IBA; IEA
- manA (mannose-6-phosphate isomerase): acts upstream of or within, IMP PMID:4862193 | involved in, IEA; IBA

Identifier: GO:0009298
Synonyms: GDP-mannose anabolism; GDP-mannose biosynthesis; GDP-mannose formation; GDP-mannose synthesis
Parent terms: is a nucleotide-sugar biosynthetic process; is a GDP-mannose metabolic process
